GO term: hydrolase activity, hydrolyzing N-glycosyl compounds
Species: Danio rerio
Database: Gene Ontology annotations
Description: Catalysis of the hydrolysis of any N-glycosyl bond.
Identifier: GO:0016799
Parent terms: is a hydrolase activity, acting on glycosyl bonds
Child terms with annotated genes: ADP-ribosylarginine-[protein] hydrolase activity (1); NAD+ nucleosidase activity (1); DNA N-glycosylase activity (8); NADP+ nucleosidase activity (1); NAD+ nucleosidase activity, cyclic ADP-ribose generating (6); 5-hydroxymethyl-dUMP N-hydrolase activity (1); ADP-ribosylserine-[protein] hydrolase activity (1); ADP-ribosylglutamate-[protein] hydrolase activity (2)
Aspect: molecular function
Evidence codes: IEA electronic annotation

Genes annotated directly: enables, IEA (4):
dnph1, neil3, si:dkey-4e7.3, ungb

Further genes annotated to more specific terms (16):
adprhl1, adprs, cd38, il1rapl1a, il1rapl1b, il1rapl2, macrod1, macrod2, mpg, mutyh, nthl1, ogg1, sarm1, smug1, tdg.2, tlr21
